ventral spinal cord interneuron differentiation
Homo sapiens, Gene Ontology annotations

The process in which neuroepithelial cells in the neural tube acquire specialized structural and/or functional features of ventral spinal cord interneurons. Ventral spinal cord interneurons are cells located in the ventral portion of the spinal cord that transmit signals between sensory and motor neurons and are required for reflexive responses. Differentiation includes the processes involved in commitment of a cell to a specific fate.

Identifier: GO:0021514
Parent terms: is a cell differentiation in spinal cord; is a central nervous system neuron differentiation; part of ventral spinal cord development
Child terms with annotated genes: ventral spinal cord interneuron fate commitment (3)
Aspect: biological process
Evidence codes: IEA electronic annotation; ISS sequence or structural similarity

Genes annotated directly (1):
- FOXN4 (forkhead box N4): involved in, ISS; IEA

Further genes annotated to more specific terms (2):
- ASCL1 (achaete-scute family bHLH transcription factor 1)
- DLL4 (delta like canonical Notch ligand 4)
